Organism: Homo sapiens
Source: Probes & Drugs

Targets (4):
- NFKB1 (nuclear factor kappa B subunit 1): biochemical pActivity 5.6
- MAOA (monoamine oxidase A): biochemical pActivity 5.05; cellular pActivity 6.2
- ACHE (acetylcholinesterase (Yt blood group)): biochemical pActivity 4.59
- MAOB (monoamine oxidase B): cellular pActivity 5.56

Compound: ANGELICIN
